Organism: Homo sapiens
Source: Rat Genome Database disease ontology annotations
Evidence codes: ISO sequence orthology

Genes annotated directly (1):
- F7 (coagulation factor VII): ISO PMID:17660074

Disease: Extrahepatic Portal Vein Obstruction
Obstruction by a blood clot (THROMBUS) or malignant obstruction of that part of the portal vein not surrounded by liver tissue.
Identifier: DOID:9003356
Parent terms: is a Portal Vein Obstruction
